# heat shock protein binding (GO:0031072)

Organism: Rattus norvegicus
Source: miEAA, GO Annotations indirect mature

microRNAs (11):
rno-miR-134-5p rno-miR-146a-5p rno-miR-150-5p rno-miR-17-5p rno-miR-290 rno-miR-29a-3p rno-miR-342-3p rno-miR-378a-3p rno-miR-378a-5p rno-miR-450a-5p rno-miR-9a-5p
